microRNA set: striatum development (GO:0021756)
Species: Mus musculus
Database: miEAA, GO Annotations indirect mature

microRNAs (92):
- mmu-miR-883a-5p
- mmu-miR-466b-3p
- mmu-miR-466p-5p
- mmu-miR-362-5p
- mmu-miR-1306-5p
- mmu-miR-3097-3p
- mmu-miR-1187
- mmu-miR-466i-3p
- mmu-miR-3089-5p
- mmu-miR-466n-3p
- mmu-miR-466i-5p
- mmu-miR-294-3p
- mmu-miR-129-1-3p
- mmu-miR-3085-3p
- mmu-miR-206-3p
- mmu-miR-139-5p
- mmu-miR-297b-3p
- mmu-miR-223-3p
- mmu-miR-466m-3p
- mmu-miR-466p-3p
- mmu-miR-344d-3p
- mmu-miR-665-3p
- mmu-miR-19b-3p
- mmu-miR-340-5p
- mmu-miR-541-5p
- mmu-miR-1896
- mmu-miR-466e-5p
- mmu-miR-3110-5p
- mmu-miR-467g
- mmu-miR-302b-3p
- mmu-miR-466l-3p
- mmu-miR-129-5p
- mmu-miR-329-3p
- mmu-miR-706
- mmu-miR-30e-5p
- mmu-miR-291b-5p
- mmu-miR-5127
- mmu-miR-105
- mmu-miR-466n-5p
- mmu-miR-717
- mmu-miR-301b-3p
- mmu-miR-466d-5p
- mmu-miR-129-2-3p
- mmu-miR-5125
- mmu-miR-5101
- mmu-miR-1264-3p
- mmu-miR-3064-5p
- mmu-miR-150-5p
- mmu-miR-291a-3p
- mmu-miR-466k
- mmu-miR-1198-5p
- mmu-miR-467f
- mmu-miR-362-3p
- mmu-miR-466c-3p
- mmu-miR-344e-3p
- mmu-miR-466e-3p
- mmu-miR-184-3p
- mmu-miR-124-3p
- mmu-miR-1a-3p
- mmu-miR-466a-5p
- mmu-miR-9-5p
- mmu-miR-509-5p
- mmu-miR-1195
- mmu-miR-511-3p
- mmu-miR-377-3p
- mmu-miR-410-3p
- mmu-miR-3473d
- mmu-miR-582-5p
- mmu-miR-466d-3p
- mmu-miR-24-3p
- mmu-miR-1943-5p
- mmu-miR-1b-5p
- mmu-miR-466a-3p
- mmu-miR-295-3p
- mmu-miR-302d-3p
- mmu-miR-3474
- mmu-miR-291a-5p
- mmu-miR-5135
- mmu-miR-760-5p
- mmu-miR-466l-5p
- mmu-miR-5107-5p
- mmu-miR-674-5p
- mmu-miR-342-3p
- mmu-miR-466g
- mmu-miR-425-5p
- mmu-miR-466o-3p
- mmu-miR-664-3p
- mmu-miR-126a-5p
- mmu-miR-181a-5p
- mmu-miR-302a-3p
- mmu-miR-669m-3p
- mmu-let-7b-5p
